Organism: Homo sapiens
Source: miEAA, NPInter mature

microRNAs (74):
- hsa-miR-197-3p
- hsa-miR-30d-3p
- hsa-miR-3160-3p
- hsa-miR-214-3p
- hsa-miR-4268
- hsa-miR-4252
- hsa-miR-520a-5p
- hsa-miR-520d-5p
- hsa-miR-556-3p
- hsa-miR-302d-3p
- hsa-miR-194-5p
- hsa-miR-548p
- hsa-miR-4276
- hsa-miR-205-3p
- hsa-miR-1306-3p
- hsa-miR-1206
- hsa-miR-30a-3p
- hsa-miR-645
- hsa-miR-1299
- hsa-miR-422a
- hsa-miR-196b-3p
- hsa-miR-323a-3p
- hsa-miR-582-3p
- hsa-miR-29a-3p
- hsa-miR-1178-3p
- hsa-miR-581
- hsa-miR-532-3p
- hsa-miR-647
- hsa-miR-664a-3p
- hsa-miR-3681-3p
- hsa-miR-545-3p
- hsa-miR-153-3p
- hsa-miR-369-3p
- hsa-miR-29c-3p
- hsa-miR-302a-3p
- hsa-miR-628-3p
- hsa-miR-378b
- hsa-miR-29b-2-5p
- hsa-miR-378c
- hsa-miR-302b-3p
- hsa-miR-875-3p
- hsa-miR-1204
- hsa-miR-650
- hsa-miR-9-3p
- hsa-miR-543
- hsa-miR-181a-2-3p
- hsa-miR-769-3p
- hsa-miR-452-3p
- hsa-miR-655-3p
- hsa-miR-634
- hsa-miR-508-3p
- hsa-miR-133b
- hsa-miR-761
- hsa-miR-27b-3p
- hsa-miR-30e-3p
- hsa-miR-3187-3p
- hsa-miR-877-3p
- hsa-miR-802
- hsa-miR-520f-3p
- hsa-miR-588
- hsa-miR-891b
- hsa-miR-4287
- hsa-miR-668-3p
- hsa-miR-155-3p
- hsa-miR-1229-3p
- hsa-miR-34b-3p
- hsa-miR-216a-3p
- hsa-miR-4291
- hsa-miR-587
- hsa-miR-378a-3p
- hsa-miR-20a-3p
- hsa-miR-1976
- hsa-miR-4261
- hsa-miR-133a-3p

microRNA set: MCCC2
